Organism: Homo sapiens
Source: TFLink, small- and large-scale evidence

Targets (1):
RNF216

Transcription factor: ZNF174 (zinc finger protein 174)
